# ZNF391 (zinc finger protein 391)

Organism: Homo sapiens
Source: ChEA3 tissue library, liver
Content: genes co-expressed with the factor in samples of this tissue

Co-expressed genes (300):
ZNF204P, COL4A6, ZMYM3, COL4A5, AFP, FLRT3, ZNF614, SLC25A36, IGSF3, LRRC1, SKP2, MAGED1, KCNMB3, PLEKHH1, MAGED4B, CASK, UBE2Q2, RPN2, MOSPD1, ESRP1, DUSP13B, GPC3, STX3, CNOT11, HS6ST2,
CTPS2, SLC9A6, KPNA3, ZNF607, SUCO, SPINK1, IGF2BP2, KRTDAP, ZRANB3, SPINT1, RBM11, HNRNPA1P27, SURF4, MORF4L2, SOS1, GOLM1, ZNF615, NCAPD2P1, TCAF1, PDIA3, DDOST, DOCK3, PDIA6, BCORL1, SLC1A3,
SMARCA1, NEU1, HSPA5, CCNJ, VANGL2, PWWP3B, ZDHHC9, ZNF415, RCBTB1, RPRM, CIB2, FAF2, SRSF12, MANBA, SLC29A2, LAMA1, ZNF711, CTD-2331H12.5, ZNF761, AK4, MEX3C, NT5C2, P2RY6, NSUN7, OVOL2,
ZSCAN12P1, TRIM6, HOOK3, EDA2R, DAGLA, REEP1, DHX32, VN1R51P, VSTM5, ZNF165, IWS1, CNKSR1, STT3A, HMGN1, CDS1, ZNF223, HSP90B1, GFPT1, B4GALT4, IHH, TRIM24, NRDC, CXCL17, ZNF702P, PAPSS1,
PTPRM, S100A13, LHFPL2, RAB15, CMTM4, MTA3, LGI4, RP11-420K14.1, DSC2, BIN1, SLC7A6, PKDCC, ZDHHC7, MAGED2, OCLN, CAPN14, ATP2A2, GRIP1, IGF2BP1, SLC7A6OS, PARM1, LRRC41, RFX6, CTSV, ZNF211,
SEC31A, FYRD1, TBC1D3K, IGDCC4, NAP1L4P1, PRSS46P, FLRT2, TM9SF4, PGM3, TCEAL9, KDM5B, TRIM71, TFCP2L1, APBB1, ZFHX2, F11R, EDA, PRRC1, PGF, FAM220CP, EBF4, PDIA4, GTF2IP4, TRNP1, TYRO3,
ELOVL4, HYOU1, ZBTB40, KDM5C, SUPT3H, GGT3P, MS4A18, TTC3, COG6, EXD2, DNAJB11, P3H2, MFSD6L, CLDN6, ZNF663P, RP5-1187M17.10, PVR, MOB3B, APLP2, MYO3A, LL0XNC01-131B10.2, POLI, GANAB, ALDH18A1, UGT3A2,
UBQLN4, GBF1, AC226119.4, AC078899.3, DMRTC1B, RPS6KA3, CAPRIN2, OTX2, ZNF160, ST8SIA2, STT3B, CALR, ZNF189, OFD1, GGTLC5P, PPP2R3A, ZNF826P, CRELD1, PITX2, GJA1, SSXP10, ZNF222, DVL3, ROBO2, SYTL5,
RAB1A, ZBTB9, RALGAPB, MANF, GGA3, MIER3, YTHDC1, CACHD1, BRSK1, HNRNPA1P64, NFYA, CLDN18, ZSCAN4, FAM219B, ANAPC4, HDAC2, F2RL1, CANX, FAM174B, ADGRD1, ALOX15B, HMGCR, TMEM255A, PRSS16, SCMH1,
CREB3L2, EPCAM, YTHDF1, ELP1, ZG16, MARCKS, ZIK1, CDH1, GAS2L1P2, TCEAL8, ZNF354A, CCDC183, TMEM164, VAT1, MERTK, DUSP9, RTL9, CDC42BPG, ERMP1, GNAS, GABRB1, AC013268.3, TBL1X, GPR160, LCN9,
LMTK3, PRPF39, COPB2, ARID3B, FNBP1L, DRAXINP1, LLGL1, ADAMTSL5, HMGB3P31, MPZL1, FZD5, MSTO2P, SLC39A7, FMOD, JADE3, EID2, TRPV6, CDK16, ZNF558, OOSP2, MIS12, PSEN1, RALYL, AP3D1, CCDC6,
TUT4, UBA1, TEKT5, ACLY, TMED9, HIF3A, CACNA1F, ZNF14, CAPN12, MFGE8, CYMP, LAMB2, MED17, USP51, SLC36A4, SALL4, ASXL1, NR6A1, NEDD4L, RAB5B, SLC35A2, C1orf116, ALPK3, KDM6A, GRK3
